Organism: Homo sapiens
Source: BloodGen3 blood transcription modules
Method: co-expression across 16 blood transcriptome conditions

Genes (14):
HOXB2, SMYD3, MORC2-AS1, TMEM14A, TC2N, CLUHP3, BCAS4, OXNAD1, HSD17B8, LBH, PGAP3, LIPT1, LOC202134, WDR74

Module: M14.71 Gene transcription
Module aggregate: A1
